cranial nerve X
Danio rerio, ZFIN single-gene phenotypes, by affected structure or process

Cranial nerve that innervates gill muscles.  Sometimes called a branchiomeric nerve because it innervates derivatives of the branchial arches.  This nerve contains sensory axons that carry both somatic and visceral sensory information as well as motor axons from branchiomotor neurons. The root is typically found at either rhombomere 7 or rhombomere 8.

Identifier: ZFA:0000453
Synonyms: CN-X; vagal nerve; vagus nerve
Parent terms: is a cranial nerve; part of gustatory system
Child terms with annotated genes: vagal root (1)
Aspect: zebrafish anatomy

Genes whose perturbation gives this phenotype (18):
- adam19b (ADAM metallopeptidase domain 19b): (axon arborization decreased occurrence) sl1Tg + CRISPR1-adam19b ZDB-PUB-190322-6; (axon arborization decreased occurrence) adam19b<sl19/sl19>; sl1Tg ZDB-PUB-190322-6; (decreased amount) adam19b<sl19/sl19>; sl1Tg ZDB-PUB-190322-6; 3 more
- agrn (agrin): (axon decreased length) WT + MO1-agrn ZDB-PUB-061205-2
- cdh6 (cadherin 6): (decreased branchiness) WT + MO3-cdh6 ZDB-PUB-110602-10; (defasciculated) WT + MO3-cdh6 ZDB-PUB-110602-10
- chd7 (chromodomain helicase DNA binding protein 7): (neuron projection decreased amount) chd7<hsi3/+> ZDB-PUB-180418-60; (neuron projection decreased amount) chd7<hsi3/hsi3> ZDB-PUB-180418-60; (neuron projection decreased amount) TU + MO5-chd7 ZDB-PUB-180418-60
- chn1 (chimerin 1): (decreased size) rw0Tg; vu19Tg + MO1-chn1 ZDB-PUB-231019-59
- dagla (diacylglycerol lipase, alpha): (disorganized) WT + MO1-dagla ZDB-PUB-160915-7; (misrouted) WT + MO1-dagla ZDB-PUB-160915-7
- foxd3 (forkhead box D3): (glial cell absent) foxd3<zdf10/zdf10>; vu234Tg ZDB-PUB-110727-5
- fut8a (fucosyltransferase 8a (alpha (1,6) fucosyltransferase)): (position) rw0Tg + MO1-fut8a ZDB-PUB-090417-11
- hgfa (hepatocyte growth factor a): (axonogenesis involved in innervation delayed) hgfa<fh528/fh528>; ch103Tg ZDB-PUB-200422-2
- lifrb (LIF receptor subunit alpha b): (mislocalised) rw0Tg + MO1-lifrb ZDB-PUB-080218-9
- met (MET proto-oncogene, receptor tyrosine kinase): (axonogenesis involved in innervation delayed) met<fh533/fh533>; fh474Tg ZDB-PUB-200422-2
- nes (nestin): (position) rw0Tg + MO1-nes ZDB-PUB-100223-59; (morphology) rw0Tg + MO1-nes ZDB-PUB-100223-59
- nrg1 (neuregulin 1): (morphology) AB + MO8-nrg1 ZDB-PUB-170214-13
- pofut1 (protein O-fucosyltransferase 1): (position) rw0Tg + MO1-pofut1 ZDB-PUB-090417-11
- pofut2 (protein O-fucosyltransferase 2): (position) rw0Tg + MO2-pofut2 ZDB-PUB-090417-11
- pofut3 (protein O-fucosyltransferase 3): (position) rw0Tg + MO1-pofut3 ZDB-PUB-090417-11
- sema3e (sema domain, immunoglobulin domain (Ig), short basic domain, secreted, (semaphorin) 3E): (axon collateral decreased length) rw0Tg + MO3-sema3e ZDB-PUB-190830-17
- wnt1 (wingless-type MMTV integration site family, member 1): (hypoplastic) WT + MO1-wnt1 ZDB-PUB-050125-4
